# NONMMUG043316

Organism: Mus musculus
Source: miEAA, NPInter mature

microRNAs (2):
- mmu-miR-18b-5p
- mmu-miR-18a-5p
